# ZSCAN21 (zinc finger and SCAN domain containing 21)

Organism: Homo sapiens
Source: ChEA3 tissue library, osteoblast
Content: genes co-expressed with the factor in samples of this tissue

Co-expressed genes (300):
ATAD1, TSTD2, IGDCC4, SEC14L1, SIX1, ZMYND11, KBTBD7, FSTL1, HECTD2, DUSP8, TMEM168, CD58, ABHD13, VCPKMT, OLFML2B, RNF19A, TMEM267, KMT5B, WASL, PRKACB, DCAF10, ZNF565, KLHL9, IMPACT, VPS36,
RDX, GPX8, SLC37A3, DPY19L4, FNBP1, UBXN4, PCDHB15, PSAT1, ZNF24, UTP14C, ATP1B1, PAFAH1B1, PABIR1, ZBED3, ODR4, GNPAT, DESI2, UBTD2, BMP1, SSPN, PPP1R15B, PCDHB10, ZNF260, TRMT13, RABGAP1,
COG5, RP11-795F19.5, FAN1, LATS2, ZC3H7A, NDFIP1, DAAM1, CCDC126, COL5A2, RP11-835E18.4, CTTNBP2NL, ZNF420, MMGT1, KIAA0232, BMS1P16, PDPK1, PCDHB14, RC3H2, ZNF30, ZNF134, ZNF322, RAP1GDS1, HIPK1, DPY19L3, ZNF34,
PIWIL4, ASNS, DICER1, DPP8, ARMC8, ANKRD50, SLC1A4, ZBTB5, RNF217, UBE2H, LRRC39, MMUT, FCF1P2, COG3, EFCAB10, FEM1B, WIPF1, ADSS2, ZFTA, TMX3, ME1, SPARC, PLEKHA1, SEPTIN2, PARVA,
ZNF112, TPD52L1, NCKAP1, CASTOR1, SDC2, HEATR5A, HGSNAT, RCBTB2, TMEM167A, TM9SF2, ZNF146, GLUD1P3, LPGAT1, ATF6, ARL6IP5, CCNT2, GOLPH3, DNAJB14, TNKS2, ZBTB34, DGKD, AZIN1, GSK3B, RANBP17, VPS26B,
GORAB, SLC38A1, LEPROT, ZNF547, ALDH1L2, TIA1, FBN1, ZNF418, AC068279.3, AMMECR1L, FBXW11, POGLUT2, XPOT, ZFP69, ELMO2, FPGT, PRDM11, LIG4, EDIL3, ADM2, VCAN, SEPTIN11, MSRB3, ARHGEF2, SMC5,
TMEM167B, MFAP3, CDC42BPA, SLC30A5, MAN2A1, SSUH2, EXD2, METTL4, PRDM2, METTL14, RAB23, PRR5L, NFE2L2, DKKL1, KIAA1217, MRPS31P5, ELMOD2, BTRC, PIGK, MARCHF6, CD164, ZNF582, RAB30, HERPUD1, AC068134.10,
PUM2, ZNF449, CCN2, CPE, GPR107, ZNF25, MCU, LMBRD1, RP11-213G2.3, TM9SF3, MYLK4, RIMOC1, PRSS35, ZBTB26, MBLAC2, GUCY1B1, FARP1, GNAQ, MAP3K7, ALG6, SCAF11, ZFP37, SEPTIN5, ZNF155, LATS1,
TTC23, KLHL20, HTRA1, TOR1B, ZNF287, RBAK, FAM8A1, ZNF235, MPP7, DRD1, SIKE1, GPBP1L1, CUL3, KLHL42, RALGAPB, MCL1, PPP3CB, RNF103, HMG20A, ROCK1, ATPSCKMT, KLHDC1, FHL1, ZNF10, KRTAP5-2,
FERMT2, ARHGEF10, ZNF181, KRAS, KCNT2, RNF41, CAPN7, RNF139, REEP3, ZNF649, ATF7, TBCEL, FAM220A, ZNF154, ADGRL1, IGFBP7, MTERF2, SLC9D1, CTD-2623N2.3, SLC35A5, PPIC, ZKSCAN2, ZNF84, ZBTB6, SHOC2,
GABPA, RNF150, C5orf24, NR2C1, QKI, CGGBP1, SLC6A9, SMARCA1, FAR1, TMEM87A, RNF146, TGFB2, ATP11B, TRAF5, SEC24B, MAP10, CUEDC1, ZNF597, ZNF45, C17orf107, ASPN, TRPA1, AFAP1, SLC38A2, PJVK,
ATXN1L, ABCB10, ATG4C, TBC1D2B, SSH1, RIC1, USP42, LANCL1, DIXDC1, WDR41, OTUD4, PGAP1, MEX3C, ZBTB46, RAB3GAP1, AC074141.3, SOWAHB, AP000619.5, SOS2, MYADML2, CEBPG, GAREM1, ZNF507, ST3GAL5, AMZ2P1
